# ZNF174 (zinc finger protein 174)

Organism: Homo sapiens
Source: ChEA3 tissue library, cervix
Content: genes co-expressed with the factor in samples of this tissue

Co-expressed genes (300):
CCDC192 MALRD1 BMS1P17 MTLN CTD-2331H12.8 NUDT7 CFAP91 FAM153A UHRF2P1 HOXB13 NPIPP1 BMP4 VXN ZNF205 RP11-274B21.12 PLA2G15 MRPS31P5 FGD5 MMP24OS GBGT1 ACSM3 BEND7 RAB40B RUNDC3A GALNT11
RPL23AP87 KCNE3 AC243587.1 HMGN2P5 ZNF761 ATP2C2 PGCKA1 LINC00674 RNF32 AC005154.7 UPK1A KCTD1 CBY1 CTD-3088G3.8 TEN1 ALKBH6 LRRD1 ZNF550 UBE2Q2P2 PARP16 GALNT16 BCL7C GTF2IP12 SEPTIN7P2 GFER
FER1L5 ACYP2 LIAT1 H3C6 LCE3A SLC30A5 PRSS3P2 PHF24 C16orf46 RP13-644M16.4 AAMDC CNIH3 VIPR2 IGKV1-35 ZNF57 EMP2 ELN SLC68A1 RP11-74M13.6 VN1R34P TMEM139 HSD11B2 VN1R40P RSU1P2 OR10G2
LMAN1L KIZ RP11-179A10.3 TRBV11-3 R3HDM2 FAM166AP4 OR1R1 OR8T1P RAB3A RP11-368M16.7 RPL13AP25 MYOZ3 RBFA SLC12A5 RPL13 AC007237.2 OR2AT1P RP4-777O23.3 GS1-114I9.3 NRG2 INCA1 CPLX3 RP11-143N13.4 ARSLP1 CTD-2575K13.6
TTC23 TRAJ54 KCNE2 ABHD16A ZP3RP USP17L1 ENPP7P7 AC087499.9 ANTXRL RP11-502F1.2 RFPL1 AP000347.4 MUC12 CLSTN2 PDZK1 DEFA5 OR7E140P ASRGL1 RP11-106M3.2 MED28P8 VENTXP7 RP1-302G2.5 RP11-132M7.2 OR51C1 AC171558.1
RP11-322E11.6 OVCA2 RP11-193F5.4 OR5H6 IQANK1 NUPR2 MYB LRRC7 RP11-343C2.9 RP11-1267H10.4 LRRC37A6P HOXA6 POLDIP2 RP11-23J9.6 ADAM21 ABCB1 EDN3 UBXN8 CSPG4P13 TF MBL1P LA16C-306E5.2 SVIL2P RP11-351O2.2 NBEAP3
RP11-294C11.1 OR5AH1P CH17-212P11.5 RP11-294C11.3 COG7 AC009120.3 OR8B10P SERGEF SIAH1 TSTD3P B3GALT1 LILRP2 KRTAP5-2 C1QTNF3-AMACR RP11-583F24.7 RP11-795F19.5 SMIM10L2B CYP4A27P CDIPTOSP ESRRAP2 SUGT1P1 AP002884.2 TRIOBP ALX3 FOXD3
TMEM61 CH17-478G19.2 LA16C-60H5.7 NXF2 PRICKLE2 RP11-241I20.5 RP11-212D3.2 XXBAC-BPG181B23.6 AC171558.2 TPTEP1 TSSK2 DEXI RP11-294C11.9 SEPTIN14P19 RP11-294C11.11 KCTD14 RP3-465N24.5 KCNK4 PREX2 RP11-309L24.4 ZNF705EP CA7 RBBP4P4 RP11-123K3.4 CCM2L
RP11-15H20.8 FAM86B2 GFOD3P MYL6B C1QTNF9B CLCA1 KIF27 ZNF23 ST7 RP11-568K15.1 KIAA0040 SULT1A2 PTCHD3P1 RP11-134G8.6 RP11-986G18.3 SCGB2A2 AC018804.6 BBOF1 CAVIN2 BRWD1P2 OR4N3P HOXD3 CTD-2302A16.2 PPP2R2B VN1R37P
CH17-385C13.2 CDK3 MIPEPP3 FAM86KP SLC39A12 RPL23AP51 RP11-343C2.7 AC012501.3 PCED1B DUXAP8 RP11-96C23.11 KCNJ10 CD177 ANKFN1 R3HDM2P1 TRAJ37 HCG27 RP11-218C23.1 RP11-1036E20.7 ERICH6 AC213203.1 RP11-403P17.5 ANKRD20A18P MRPS31P4 RP13-33H18.1
RP11-81A22.5 TCTN2 MTTP MUC3A OR5BK1P RP11-690I21.3 FAM86FP CFAP99 PPIEL BTNL10P CTD-2313N18.7 PGBD4P3 RP11-307N16.6 AGAP12P CLCP1 FAM91A3P RPS21P4 RAB6C-AS1 CIDEC RIOX1 RP11-23J9.7 ITLN2 SPDYE12 CD101 AC144568.4
CYP4F24P SIGLEC22P RAB40AL CALCB PLAC9 DNAI4 NRXN1 GLYATL1P1 FAM25G CTD-2207L17.1 GCSHP3 RP11-402G3.3 ANKRD20A17P PDE4DIPP4 TMEM238L KRTAP7-1 NKAPP1 RPTN ACR FAM90A2P AC027682.1 PPP1R2P6 RP4-809F18.1 MYBPC1 TSPEAR
